Organism: Homo sapiens
Source: Harmonizome dataset GO Biological Process Annotations 2025
Set type: biological process
Association: gene-biological process associations from curated gene annotations
Measurement: association by literature curation

Genes (7):
- BAZ2A (bromodomain adjacent to zinc finger domain 2A)
- BEND3 (BEN domain containing 3)
- RRP8 (ribosomal RNA processing 8)
- SIRT1 (sirtuin 1)
- SIRT2 (sirtuin 2)
- SMARCA5 (SNF2 related chromatin remodeling ATPase 5)
- SUV39H1 (SUV39H1 histone lysine methyltransferase)

Gene set: facultative heterochromatin formation
Link: http://amigo.geneontology.org/amigo/term/GO:0140718
